Organism: Homo sapiens
Source: Rat Genome Database disease ontology annotations
Evidence codes: IAGP association of genotype and phenotype; ISO sequence orthology

Genes annotated directly (19):
- RFC1 (replication factor C subunit 1): IAGP from ClinVar PMID:25741868
- MFN2 (mitofusin 2): IAGP from ClinVar PMID:25741868
- TWNK (twinkle mtDNA helicase): IAGP from ClinVar PMID:25741868
- HNF1A (HNF1 homeobox A): IAGP from ClinVar PMID:25741868
- KBTBD13 (kelch repeat and BTB domain containing 13): IAGP from ClinVar PMID:25741868
- CYC1 (cytochrome c1): IAGP from ClinVar PMID:28492532
- FLVCR1 (FLVCR choline and heme transporter 1): IAGP from ClinVar PMID:21070897; IAGP from ClinVar PMID:25741868; IAGP from ClinVar PMID:28492532
- POLG (DNA polymerase gamma, catalytic subunit): IAGP from ClinVar PMID:12565911
- GDAP1 (ganglioside induced differentiation associated protein 1): IAGP from ClinVar PMID:12499475
- BACE1 (beta-secretase 1): ISO PMID:28012171
- SLC52A2 (solute carrier family 52 member 2): IAGP from ClinVar PMID:22864630
- GJB1 (gap junction protein beta 1): IAGP from ClinVar PMID:12325071
- MIR15B (microRNA 15b): ISO PMID:28012171
- COQ8B (coenzyme Q8B): IAGP from ClinVar
- SCN11A (sodium voltage-gated channel alpha subunit 11): IAGP from ClinVar PMID:28492532
- MARS1 (methionyl-tRNA synthetase 1): IAGP from ClinVar PMID:25741868
- ARL6IP1 (ARL6 interacting reticulophagy regulator 1): IAGP from ClinVar PMID:25741868
- POLR3A (RNA polymerase III subunit A): IAGP from ClinVar PMID:21855841
- NTRK1 (neurotrophic receptor tyrosine kinase 1): IAGP from ClinVar PMID:10861667; IAGP from ClinVar PMID:23799134

Disease: sensory peripheral neuropathy
A neuropathy that involves damage to sensory nerves of the peripheral nervous system.
Identifier: DOID:2491
Synonyms: sensory neuropathy
Parent terms: is a polyneuropathy; is a neuropathy
